Organism: Homo sapiens
Source: Enrichr library Rare Diseases AutoRIF ARCHS4 Predictions
Set type: genes associated with a disease
Resource: https://amp.pharm.mssm.edu/geneshot/

Genes (200):
CFB, TGOLN2, SLC9A1, POR, MYH14, VWA1, DNM2, MTSS2, HPN, ATN1, CDH16, MROH1, ARF3, KCNQ1, CLUH, NHSL3, LRP5, ATP2A2, SDF4, ABR, SBF1, TP53INP2, PLEKHM2, RUSF1, UPF1,
HIPK2, DAB2IP, PTPN23, COBLL1, NUMA1, UMOD, KHNYN, COBL, EPHX1, TJP2, MAPK8IP3, TNS2, CD81, CNOT12, TMT1A, TMBIM1, ULK1, CEP170B, ACADVL, RBM47, AGFG2, MST1L, INPPL1, NCOR2, CAMSAP3,
ZDHHC5, PDXK, PC, ZER1, CLMN, ATP1A1, WBP2, DNAJB2, GAS2L1, ESRRA, SMG5, C4B, PLXNB2, ZSWIM8, SELENOP, TMEM37, PKD1, ALDH2, NR1H4, SPTBN1, SRCAP, PRRC2A, ALDH4A1, SCAF1, CMTM4,
CDK18, MYRF, SLC39A14, TMEM127, ERF, ITPK1, ARHGEF12, TAOK2, TPRG1L, ENTPD5, GAK, AHCYL1, PPARD, CLPTM1, ARFGAP1, OGDHL, SUPT6H, CHMP4B, BAG6, EPN1, BCL2L2, EPS8L2, ATG9A, TEF, NOP9,
ACVR1B, PPP6R2, PIP5K1C, H6PD, GAA, SLC38A10, ILRUN, HGD, RAB5B, MFN2, OGDH, WDTC1, RRBP1, CAPNS1, TSPAN9, SLC23A2, RXRA, SLC12A4, MOGS, NFE2L1, MYO18A, ENTPD6, PNPLA6, PRKACA, MGAT4B,
ERBB3, SLC25A23, SORT1, AGPAT3, ERGIC1, NOMO1, SLC34A1, CERS2, MST1, SEC16B, RP11-958N24.1, RALGDS, TOM1L2, ABCA2, ATXN7L3, ZMIZ2, MGRN1, TMEM259, SEC16A, GLUD1, TMEM63B, TPCN1, NFIC, PCYT2, TBC1D9B,
SLC66A2, TOLLIP, GNA11, LDHD, CDC42BPB, CTNND1, MINK1, ARHGEF16, CAMTA2, SH3GLB2, INTS1, PACSIN2, DNAJC5, ARHGEF10L, KIAA2013, NOMO2, ATRN, DLST, ARHGAP35, CLCNKA, GRINA, ACAP3, NDST1, ZC3H7B, EGF,
ANAPC2, AP3D1, ADIPOR2, DVL3, ARHGEF11, C1orf115, SEMA4G, PCK1, HDLBP, PLXNB1, MMP15, GJB1, INF2, RAP1GAP, MYO1D, CRAT, SREBF2, NUCB1, C4A, SYT7, GPT, PPP1R12C, HNF4A, KIF1C, MAOB

Gene list: Pseudohypoaldosteronism type 2
